# Scar-forming astrocyte, Brain

Organism: Homo sapiens
Source: CellMarker 2.0
Tissue: Brain
Condition: normal

Marker genes (7):
- CDH2 (cadherin 2): review (PMID 31288837)
- CHST11 (carbohydrate sulfotransferase 11): review (PMID 31288837)
- CSGALNACT1 (chondroitin sulfate N-acetylgalactosaminyltransferase 1): review (PMID 31288837)
- Pcanwas: review (PMID 31288837)
- ACAN (aggrecan): review (PMID 31288837)
- SLIT2 (slit guidance ligand 2): review (PMID 31288837)
- SOX9 (SRY-box transcription factor 9): review (PMID 31288837)

Papers: An update on reactive astrocytes in chronic pain. Journal of neuroinflammation 2019 (PMID 31288837)
